GO term: system development
Species: Drosophila melanogaster
Database: Gene Ontology annotations
Description: The process whose specific outcome is the progression of an organismal system over time, from its formation to the mature structure. A system is a regularly interacting or interdependent group of organs or tissues that work together to carry out a given biological process.
Identifier: GO:0048731
Parent terms: is a anatomical structure development; part of multicellular organism development
Child terms with annotated genes: immune system development (43); nervous system development (1052); central nervous system development (296); stomatogastric nervous system development (2); peripheral nervous system development (54); endocrine system development (5); exocrine system development (95); sensory system development (379); digestive system development (111); respiratory system development (274); reproductive system development (80); renal system development (73); circulatory system development (101)
Aspect: biological process
Further genes annotated only to more specific terms: 1338
Evidence codes: IEA electronic annotation

Genes annotated directly: involved in, IEA (58):
Actbeta, ago, arr, betaTub56D, betaTub60D, betaTub85D, betaTub97EF, boi, brm, Cad74A, Cad88C, Camta, daw, Dcr-1, Dif, dpp, eg, ey, Fit1, Fit2, fra, fred, gbb, H15, hh,
IFT54, ihog, kn, kni, knrl, LanB2, Lrp4, mav, Megf8, mid, myo, Naglu, NFAT, ovo, pdm3, PlexA, PlexB, Rab23, Rel, rn, scw, sdk, Sec5, Sema1a, sim,
sog, sqz, Tm1, Tm2, toy, trol, wb, Zpr1
